Organism: Homo sapiens
Source: Alliance of Genome Resources disease annotations
Evidence codes: IAGP association of genotype and phenotype

Associated genes (1):
- EIF2B3 (eukaryotic translation initiation factor 2B subunit gamma): implicated, IAGP

Disease: leukoencephalopathy with vanishing white matter 3
A leukoencephalopathy with vanishing white matter that has material basis in homozygous or compound heterozygous mutation in the EIF2B3 gene on chromosome 1p34.
Identifier: DOID:0070372
Synonyms: EIF2B3-RELATED CONDITION; VWM3
Parent terms: is a leukoencephalopathy with vanishing white matter
